# Iron uptake and transport

Organism: Homo sapiens
Source: Harmonizome dataset Reactome Pathways 2024
Set type: pathway
Association: protein-pathway associations from curated pathways
Measurement: association by literature curation

Genes (58):
- SKP1 (S-phase kinase associated protein 1)
- ATP6V1C2 (ATPase H+ transporting V1 subunit C2)
- FTH1 (ferritin heavy chain 1)
- ATP6V0C (ATPase H+ transporting V0 subunit c)
- FBXL5 (F-box and leucine rich repeat protein 5)
- TFR2 (transferrin receptor 2)
- FTL (ferritin light chain)
- ATP6V1G3 (ATPase H+ transporting V1 subunit G3)
- ATP6V1B2 (ATPase H+ transporting V1 subunit B2)
- ATP6V1G1 (ATPase H+ transporting V1 subunit G1)
- LCN2 (lipocalin 2)
- HFE (homeostatic iron regulator)
- UBB (ubiquitin B)
- ATP6V1C1 (ATPase H+ transporting V1 subunit C1)
- NEDD8 (NEDD8 ubiquitin like modifier)
- ATP6V0E2 (ATPase H+ transporting V0 subunit e2)
- STEAP4 (STEAP4 metalloreductase)
- RPS27A (ribosomal protein S27a)
- ATP6V0A2 (ATPase H+ transporting V0 subunit a2)
- CP (ceruloplasmin)
- IREB2 (iron responsive element binding protein 2)
- ALAD (aminolevulinate dehydratase)
- ATP6V1B1 (ATPase H+ transporting V1 subunit B1)
- TCIRG1 (T cell immune regulator 1, ATPase H+ transporting V0 subunit a3)
- SLC46A1 (solute carrier family 46 member 1)
- UBC (ubiquitin C)
- ATP6V1A (ATPase H+ transporting V1 subunit A)
- ATP6V1D (ATPase H+ transporting V1 subunit D)
- TF (transferrin)
- ATP6V0E1 (ATPase H+ transporting V0 subunit e1)
- UBA52 (ubiquitin A-52 residue ribosomal protein fusion product 1)
- FLVCR1 (FLVCR choline and heme transporter 1)
- SLC11A2 (solute carrier family 11 member 2)
- GLRX3 (glutaredoxin 3)
- ACO1 (aconitase 1)
- ATP6V0D2 (ATPase H+ transporting V0 subunit d2)
- CYBRD1 (cytochrome b reductase 1)
- ATP6V1E1 (ATPase H+ transporting V1 subunit E1)
- HMOX1 (heme oxygenase 1)
- ATP6V1F (ATPase H+ transporting V1 subunit F)
- ATP6V1E2 (ATPase H+ transporting V1 subunit E2)
- TFRC (transferrin receptor)
- SLC22A17 (solute carrier family 22 member 17)
- CUL1 (cullin 1)
- ATP6AP1 (ATPase H+ transporting accessory protein 1)
- ABCG2 (ATP binding cassette subfamily G member 2 (JR blood group))
- ATP6V0B (ATPase H+ transporting V0 subunit b)
- ATP6V1H (ATPase H+ transporting V1 subunit H)
- ATP6V1G2 (ATPase H+ transporting V1 subunit G2)
- ATP6V0A1 (ATPase H+ transporting V0 subunit a1)
- STEAP3 (STEAP3 metalloreductase)
- HMOX2 (heme oxygenase 2)
- ATP6V0A4 (ATPase H+ transporting V0 subunit a4)
- SLC40A1 (solute carrier family 40 member 1)
- MCOLN1 (mucolipin TRP cation channel 1)
- CAND1 (cullin associated and neddylation dissociated 1)
- HEPH (hephaestin)
- FTMT (ferritin mitochondrial)

Link: https://reactome.org/PathwayBrowser/#/R-HSA-917937
